Organism: Caenorhabditis elegans
Source: Gene Ontology annotations
Aspect: molecular function
Evidence codes: IEA electronic annotation

Genes annotated directly (1):
- stt-3 (Dolichyl-diphosphooligosaccharide--protein glycosyltransferase subunit stt-3): enables, IEA

GO term: oligosaccharyl transferase activity
Catalysis of the transfer of a oligosaccharyl group to an acceptor molecule, typically another carbohydrate or a lipid.
Identifier: GO:0004576
Synonyms: oligosaccharide transferase activity
Parent terms: is a hexosyltransferase activity
Child terms with annotated genes: dolichyl-diphosphooligosaccharide-protein glycotransferase activity (1)
